# Brugada syndrome 9

Organism: Caenorhabditis elegans
Source: Alliance of Genome Resources disease annotations
Evidence codes: IEA electronic annotation

A Brugada syndrome that has material basis in heterozygous mutation in the KCND3 gene on chromosome 1p13.

Associated genes (1):
- shl-1 (BTB domain-containing protein): implicated via orthology, IEA based on KCND3 (Hsa)

Identifier: DOID:0110226
Synonyms: BRGDA9
Parent terms: is a Brugada syndrome; is a autosomal dominant disease
